Organism: Mus musculus
Source: MSigDB 2026.2.Mm, GO biological process

Members (169):
Aacs, Abca1, Abcg5, Acaa1a, Acacb, Ada, Adipor2, Adsl, Agl, Ahcy, Alad, Aldh1a2, Alpl, Amelx, Apaf1, Arsa, Arsb, Ascl1, Ass1, Bche, Bckdhb, Becn1, Bglap, Bglap2, Bglap3,
Bmp7, Casr, Cat, Cbs, Ccl2, Ccnd1, Cd3e, Cdkn2b, Cdkn2d, Cdon, Col1a1, Cox4i1, Cpt1a, Csnk1a1, Cubn, Cybb, Cyp1a1, Cyp24a1, Cyp26b1, Cyp27b1, Dgat2, Dnmt3a, Dpyd, Eef2, Eif2ak2,
Enpp1, Epo, F5, F7, Fabp1, Fes, Folr1, Folr2, Gas6, Gata4, Gatm, Gclc, Gclm, Gdap1, Gm16364, Gprin3, Gpx1, Gstp1, Gstt1, Hal, Hlcs, Hmgcs2, Hspa9, Igfbp2, Itga2,
Jmjd8, Kank2, Kdm6a, Kl, Kynu, Lct, Lep, Lipa, Lipg, Lpl, Lrat, Lrp6, Lta, Maf, Mafb, Map1b, Mapt, Mat2a, Mdm2, Med1, Mlycd, Mn1, mt-Cytb, Mthfr, Mtor,
Ncoa1, Ncoa3, Nfe2l2, Nfkbiz, Nprl2, Otc, Oxct1, Pdia3, Pdk2, Pdx1, Pemt, Penk, Phex, Pim1, Pld1, Plec, Por, Postn, Ppara, Ppard, Prmt1, Prss2, Pth, Rara, Rbp1,
Rps6kb1, Rraga, Rxra, Rxrb, Ryr2, Samtor, Scap, Scd1, Scd4, Serpina7, Serpinc1, Sfrp1, Sfrp2, Slc16a1, Slc22a4, Slc27a4, Slc6a19, Slc6a4, Snai2, Snw1, Sod2, Spp1, Srebf1, Srf, Srsf2,
Star, Stc1, Stc2, Suox, Tbxa2r, Tfam, Tfrc, Tgfb1, Tmigd1, Tpcn2, Trim24, Trim25, Tspo, Tyr, Ubr5, Ucp3, Vdr, Xbp1, Zfp354a

Gene set: GOBP_RESPONSE_TO_NUTRIENT
response to nutrient
Exact source: GO:0007584
